PD088700
Homo sapiens, Probes & Drugs

Targets (4):
- PLK3 (polo like kinase 3): biochemical pActivity 5.61
- PTK2 (protein tyrosine kinase 2): biochemical pActivity 5.13
- PLK1 (polo like kinase 1): biochemical pActivity 7.49
- PLK2 (polo like kinase 2): biochemical pActivity 6.22
